Sheeppox virus KS-1: curated Gene Ontology annotations
Source: UniProt-GOA
Evidence codes: ISS sequence or structural similarity

virion membrane (cellular component, GO:0055036)
- HM2 (Putative fusion protein): located in, ISS

methyltransferase cap1 activity (molecular function, GO:0004483)
- OPG102 (Cap-specific mRNA (nucleoside-2'-O-)-methyltransferase): enables, ISS
